Compound: Trazodone hydrochloride
Species: Homo sapiens
Database: DSigDB
Evidence: approved drug, PubChem bioassay activity

Targets (10):
- HTR2C (5-hydroxytryptamine receptor 2C)
- NFE2L2 (NFE2 like bZIP transcription factor 2): Ratio Potency (uM) 52.4314 uM
- DRD3 (dopamine receptor D3)
- ABCB1 (ATP binding cassette subfamily B member 1)
- DRD2 (dopamine receptor D2)
- HTR2A (5-hydroxytryptamine receptor 2A)
- HTR1E (5-hydroxytryptamine receptor 1E)
- SLC6A4 (solute carrier family 6 member 4)
- KCNH2 (potassium voltage-gated channel subfamily H member 2): Potency 6.3096 uM
- GFER (growth factor, augmenter of liver regeneration)
